Set: PMC5728719-elife-28415-fig2-data1.xlsx-15 Front V 13 Trailer DE Dn txt-Name
Species: Homo sapiens
Database: Enrichr library Rummagene signatures
Study: PMC5728719
Set type: gene sets mined from supplementary tables of open-access papers
Resource: https://rummagene.com/

Labelled down (241):
ABCA12, ACACB, ACAN, ACOT12, ADAMTS2, ADAMTSL1, ADGRB1, AFF3, AGR3, AK9, ALOX5AP, AMIGO3, AMZ1, ANKRD22, ANXA13, AQP5, AR, ARRDC4, ASB11, ASS1, ASTN1, BMP3, BPIFB3, BRICD5, C1S,
CABP7, CALB1, CAPS2, CAPSL, CBLN4, CCDC170, CDH10, CDH7, CDHR2, CDHR3, CDR2L, CFAP65, CFAP70, CHRNA10, CLCA2, CNGB1, CNTN6, COL9A1, COL9A3, CPA6, CRACDL, CRHR1, CRNN, CRYAB, CRYGN,
CYSLTR1, DACT2, DBX1, DGKI, DMBX1, DMRT3, DNASE2, DOCK3, DOCK8, DRAXIN, DRP2, DTX4, EDNRB, ELF3, EPHA4, ERP27, EYA4, FGD4, FOXG1, FYB2, GAB3, GABRB3, GABRE, GAL3ST1, GALNT17,
GALNT6, GAP43, GCNT4, GDF10, GFRA2, GPR157, GPR37L1, GPR6, GRB14, GREM2, GRID2, GRM1, GRM3, GRM4, HAO1, HBG1, HBG2, HNMT, HS3ST6, HYDIN, IGFALS, IGSF11, IGSF9, IL20RA, IQSEC3,
ISM1, ITGBL1, ITPK1, ITPR3, KCNK3, KCNQ4, KIAA1755, KIFBP, KIT, KLF9, KLHL1, LAMA3, LAMP3, LINC02210-CRHR1, LIPI, LMX1A, LRRN2, LTK, MAMDC2, MAP3K15, MAPK10, MAPK8IP1, MARVELD3, MATN1, MDGA1,
MGAT5B, MGST2, MID2, MLC1, MMP17, MOV10L1, MOXD1, MPEG1, MPZ, MSLN, MUC13, MYH7, MYO1H, MYO7A, MYRIP, NCF4, NEB, NEURL2, NEUROD1, NFASC, NHLH1, NIPAL1, NIPAL4, NPFFR2, NR5A2,
NRXN3, NTN1, NTN3, OTOL1, OTOR, P2RY4, PADI1, PAQR7, PARP9, PAX3, PCSK1, PLEKHS1, PLP1, POLR3G, PPP2R2C, PRDM12, PRSS56, PSCA, PTPN22, PTPN6, PTPRQ, RAI1, RANBP3L, RASGEF1C, RBP4,
REEP6, RGR, RGS8, RHBDL3, RNF213, RORB, RPRML, RSAD2, RSPO3, RTN4R, RUNDC3A, SACK1B, SAMD10, SCARF1, SELP, SEMA6B, SEZ6L, SGIP1, SHC4, SHOC1, SLC12A1, SLC12A3, SLC16A2, SLC16A8, SLC1A3,
SLC22A16, SLC24A2, SLC27A6, SLC5A11, SLC6A1, SLC6A5, SLC7A14, SLCO4A1, SMPD3, SOX10, SPECC1, ST8SIA1, STAC, STAP1, STK32C, STMN2, SUSD3, SYNDIG1, SYNDIG1L, SYT16, TAFA5, TAGLN3, TAL2, TEKT2, TM6SF2,
TMC5, TMEFF2, TMEM132B, TNFSF8, TRHR, TRPC7, TRPM3, TRPV1, TRPV4, UNC80, VSX2, WDR72, WNT7B, WSCD2, ZBBX, ZIC1
